Organism: Homo sapiens
Source: GeneSigDB
Tissue: Lung
Study organism: Human
Platform: affy_U133A
Source paper: PMID 15339848, Table11

Genes (32):
AC024270.1, AHCYL1, ALOX5, ATP6V1A, BRD1, CASP9, CDC42SE1, CRELD2, CTD-2514K5.2, DYNC1LI1, ECHDC2, EIF2S3, ERAP1, ERAP2, ETNK1, FLOT1, ICAM1, ITPR2, ITPRID2, MAFF, NFYC, PRKAB1, RPS20, RTF1, SPG11,
TLK1, TMEM259, UBR5, ZFX, ZNF665, ZPBP, ZSCAN32

Signature: Lung_Nick04_33genes
Table 1. Gene expression of pulmonary neutrophils from rhAPC- or placebo-treated volunteers * All genes shown are transcripts with a parametric P < .001.
